# Cone dysfunction syndrome

Organism: Homo sapiens
Source: DisGeNET, all sources
Class: Disease or Syndrome

Score below 0.1, mostly text-mined (25):
CNGB3, GUCY2D, CNGA3, ERG, G6PD, OPN1MW, GNAT2, GUCA1A, HIF1A, MYP1, PDE6C, OPN1LW, RPE, RPE65, TULP1, USH2A, VEGFA, RGS9, PROM1, ATF6, PITPNM3, ADGRV1, RP1L1, KCNV2, RGS9BP

UMLS: C0543968
